# ICD10:Q43

Organism: Homo sapiens
Source: DISEASES (Jensen lab), knowledge channel; confidence from 1 to 5

Genes annotated directly: confidence 5, MedlinePlus (4):
SEMA3C, SEMA3D, NRG3, NRG1

Genes annotated directly: confidence 5, MedlinePlus | confidence 4, UniProtKB-KW (6):
EDN3 EDNRB GDNF NRTN RET SOX10

Genes annotated directly: confidence 4, UniProtKB-KW (4):
ZEB2, KIFBP, L1CAM, ECE1
